Organism: Homo sapiens
Source: miEAA, miRWalk Pathways mature

microRNAs (30):
- hsa-let-7b-5p
- hsa-miR-1-3p
- hsa-miR-106b-5p
- hsa-miR-10a-5p
- hsa-miR-10b-5p
- hsa-miR-124-3p
- hsa-miR-125a-5p
- hsa-miR-125b-5p
- hsa-miR-1296-5p
- hsa-miR-142-3p
- hsa-miR-155-5p
- hsa-miR-15a-5p
- hsa-miR-16-5p
- hsa-miR-192-5p
- hsa-miR-193b-3p
- hsa-miR-215-5p
- hsa-miR-23b-3p
- hsa-miR-24-3p
- hsa-miR-26b-5p
- hsa-miR-30a-5p
- hsa-miR-30b-5p
- hsa-miR-32-5p
- hsa-miR-335-5p
- hsa-miR-375-3p
- hsa-miR-455-3p
- hsa-miR-615-3p
- hsa-miR-9-5p
- hsa-miR-92a-3p
- hsa-miR-93-5p
- hsa-miR-99b-5p

microRNA set: WP698 Glucuronidation
